Disease: Joubert syndrome 36
Species: Homo sapiens
Database: GenCC gene-disease validity submissions
Identifier: MONDO:0032902

Genes (1):
- FAM149B1 (family with sequence similarity 149 member B1): limited (autosomal recessive, Ambry Genetics); moderate (autosomal recessive, Ambry Genetics); strong (autosomal recessive, Labcorp Genetics (formerly Invitae)) PMID:30905400; strong (autosomal recessive, G2P) PMID:30905400; 2 more
